Carollia subrufa: curated Gene Ontology annotations
Source: UniProt-GOA
Evidence codes: ISS sequence or structural similarity

mitochondrial inner membrane (cellular component, GO:0005743)
- MT-CYB (Cytochrome b): located in, ISS
